Organism: Homo sapiens
Source: Harmonizome dataset GO Cellular Component Annotations 2025
Set type: cellular component
Association: gene-cellular component associations from curated gene annotations
Measurement: association by literature curation

Genes (14):
AGO1, AGO2, AGO3, AGO4, DCP2, DDX6, DHX9, DICER1, EIF4E, LIMD1, PRKRA, TARBP2, TNRC6A, XPO5

Gene list: RISC complex
A ribonucleoprotein complex that contains members of the Argonaute family of proteins, small interfering RNAs (siRNAs) or microRNAs (miRNAs), and miRNA or siRNA-complementary mRNAs, in addition to a number of accessory factors. The RISC complex is involved in posttranscriptional repression of gene expression through downregulation of translation or induction of mRNA degradation. (Gene Ontology, GO_0016442)
Link: http://amigo.geneontology.org/amigo/term/GO:0016442
